absent urinary bladder
Mus musculus, Mouse Genome Informatics, Mammalian Phenotype annotations of single-gene genotypes

absence of the distensible musculomembranous organ that serves to collect and store urine excreted by the kidneys

Identifier: MP:0009252
Synonyms: absent cystis urinaria; absent urocyst; absent urocystis; absent vesica urinaria
Parent terms: is a abnormal urinary bladder morphology

Genes whose perturbation gives this phenotype (6):
- Abi2 (abl interactor 2): Abi2<tm1b(EUCOMM)Wtsi>/Abi2<tm1b(EUCOMM)Wtsi>
- Dact1 (dishevelled-binding antagonist of beta-catenin 1): Dact1<tm1.1Bnrc>/Dact1<tm1.1Bnrc> PMID:19701191; Dact1<tm1Yegc>/Dact1<tm1Yegc> PMID:20145239
- Dh (dominant hemimelia): Dh/Dh PMID:14444358
- Hoxa13 (homeobox A13): Hoxa13<Hd>/Hoxa13<Hd> PMID:10569982
- Sestd1 (SEC14 and spectrin domains 1): Sestd1<tm1.1Bnrc>/Sestd1<tm1.1Bnrc> PMID:23696638
- srn (siren): srn/srn
